# decidualization (GO:0046697)

Organism: Homo sapiens
Source: miEAA, GO Annotations indirect mature

microRNAs (340):
hsa-miR-4252, hsa-miR-125b-5p, hsa-miR-372-5p, hsa-miR-6867-5p, hsa-miR-5787, hsa-miR-3187-3p, hsa-miR-6808-5p, hsa-miR-4475, hsa-miR-1910-3p, hsa-miR-612, hsa-miR-3170, hsa-miR-218-5p, hsa-miR-6888-3p, hsa-miR-331-3p, hsa-miR-4650-3p, hsa-miR-2114-3p, hsa-miR-3135b, hsa-miR-562, hsa-miR-548bb-3p, hsa-miR-548j-3p, hsa-miR-6745, hsa-miR-30e-3p, hsa-miR-4276, hsa-miR-6748-3p, hsa-miR-214-5p,
hsa-miR-1301-3p, hsa-miR-4284, hsa-miR-4781-3p, hsa-miR-302a-3p, hsa-miR-4438, hsa-miR-7106-5p, hsa-miR-3925-5p, hsa-miR-4295, hsa-miR-6756-5p, hsa-miR-6795-3p, hsa-miR-6799-5p, hsa-miR-6776-5p, hsa-miR-223-3p, hsa-miR-6823-3p, hsa-miR-6131, hsa-miR-6865-5p, hsa-miR-99a-5p, hsa-miR-149-5p, hsa-miR-3689c, hsa-miR-4659b-3p, hsa-miR-377-5p, hsa-miR-6736-3p, hsa-miR-6855-5p, hsa-miR-216b-5p, hsa-miR-4323,
hsa-miR-3187-5p, hsa-miR-6847-3p, hsa-miR-3064-5p, hsa-miR-4432, hsa-miR-6807-5p, hsa-miR-301b-3p, hsa-miR-7974, hsa-miR-3529-5p, hsa-miR-21-5p, hsa-miR-616-5p, hsa-miR-3612, hsa-miR-379-5p, hsa-miR-339-5p, hsa-miR-3614-5p, hsa-miR-1293, hsa-miR-3689b-3p, hsa-miR-548ba, hsa-miR-1827, hsa-miR-5692a, hsa-miR-1303, hsa-miR-4455, hsa-miR-3913-5p, hsa-miR-4262, hsa-miR-8059, hsa-miR-1285-3p,
hsa-miR-4536-5p, hsa-miR-196a-3p, hsa-miR-1229-5p, hsa-miR-5698, hsa-miR-6809-5p, hsa-miR-6860, hsa-miR-520c-3p, hsa-miR-6893-5p, hsa-miR-1233-5p, hsa-miR-129-1-3p, hsa-miR-125b-2-3p, hsa-miR-3195, hsa-miR-4701-5p, hsa-miR-619-3p, hsa-miR-6792-3p, hsa-miR-449c-5p, hsa-miR-504-3p, hsa-miR-3689a-3p, hsa-miR-181b-5p, hsa-miR-889-3p, hsa-miR-548s, hsa-miR-4775, hsa-miR-3929, hsa-miR-193b-5p, hsa-miR-4483,
hsa-miR-3663-5p, hsa-miR-30d-3p, hsa-miR-128-3p, hsa-miR-375-3p, hsa-miR-4799-5p, hsa-miR-6500-3p, hsa-miR-4670-3p, hsa-miR-454-3p, hsa-miR-939-3p, hsa-miR-513b-5p, hsa-miR-4766-5p, hsa-miR-6086, hsa-miR-142-3p, hsa-miR-4505, hsa-miR-3128, hsa-miR-373-3p, hsa-miR-4649-3p, hsa-miR-6778-5p, hsa-miR-4478, hsa-miR-4433a-3p, hsa-miR-1250-3p, hsa-miR-372-3p, hsa-miR-302e, hsa-miR-1245b-3p, hsa-miR-6502-3p,
hsa-miR-6504-5p, hsa-miR-146a-5p, hsa-miR-555, hsa-miR-149-3p, hsa-miR-2682-5p, hsa-miR-520e-3p, hsa-miR-7151-3p, hsa-miR-5681a, hsa-miR-548au-3p, hsa-miR-148b-3p, hsa-miR-6079, hsa-miR-7-5p, hsa-miR-130b-3p, hsa-miR-4701-3p, hsa-miR-4307, hsa-miR-548h-3p, hsa-miR-6780a-5p, hsa-miR-6788-5p, hsa-miR-129-2-3p, hsa-miR-6883-5p, hsa-miR-4687-3p, hsa-let-7a-5p, hsa-miR-6890-3p, hsa-miR-320a-3p, hsa-miR-130a-3p,
hsa-miR-6882-3p, hsa-miR-18a-3p, hsa-miR-302b-3p, hsa-miR-299-5p, hsa-miR-152-3p, hsa-miR-24-3p, hsa-miR-7155-5p, hsa-miR-519a-3p, hsa-miR-455-5p, hsa-miR-30a-3p, hsa-miR-6815-5p, hsa-miR-5589-5p, hsa-miR-6741-5p, hsa-miR-1262, hsa-miR-4430, hsa-miR-302c-3p, hsa-miR-302d-3p, hsa-miR-548ag, hsa-miR-6785-5p, hsa-miR-615-5p, hsa-miR-34b-3p, hsa-miR-193b-3p, hsa-miR-6856-5p, hsa-miR-940, hsa-miR-5189-5p,
hsa-miR-548ac, hsa-miR-4755-3p, hsa-miR-6790-3p, hsa-miR-4659a-3p, hsa-miR-205-3p, hsa-miR-7704, hsa-miR-548ah-3p, hsa-miR-6849-3p, hsa-miR-4691-5p, hsa-miR-301a-3p, hsa-miR-548am-3p, hsa-miR-4772-3p, hsa-miR-6770-5p, hsa-miR-1225-5p, hsa-miR-6843-3p, hsa-miR-520b-3p, hsa-miR-4731-5p, hsa-miR-520f-3p, hsa-miR-6735-3p, hsa-miR-30b-5p, hsa-miR-1295b-3p, hsa-miR-31-5p, hsa-miR-4451, hsa-miR-6089, hsa-miR-580-3p,
hsa-miR-4728-5p, hsa-miR-153-5p, hsa-miR-548ae-3p, hsa-miR-155-5p, hsa-miR-30c-2-3p, hsa-miR-221-5p, hsa-miR-589-3p, hsa-miR-6821-3p, hsa-miR-3123, hsa-miR-455-3p, hsa-miR-624-3p, hsa-miR-148a-3p, hsa-miR-7854-3p, hsa-miR-92a-3p, hsa-miR-548m, hsa-miR-365b-5p, hsa-miR-30b-3p, hsa-miR-3652, hsa-miR-942-5p, hsa-miR-4471, hsa-miR-4330, hsa-miR-6894-3p, hsa-miR-8073, hsa-miR-548d-3p, hsa-miR-4768-3p,
hsa-miR-6510-3p, hsa-miR-6888-5p, hsa-miR-4485-5p, hsa-miR-4683, hsa-miR-6134, hsa-miR-561-3p, hsa-miR-6746-5p, hsa-miR-3666, hsa-miR-373-5p, hsa-miR-6077, hsa-miR-1273h-5p, hsa-miR-650, hsa-miR-661, hsa-miR-520d-3p, hsa-miR-548z, hsa-miR-6073, hsa-miR-887-5p, hsa-miR-519c-3p, hsa-miR-7160-5p, hsa-miR-6511a-5p, hsa-miR-4290, hsa-miR-1292-5p, hsa-miR-2467-3p, hsa-miR-6880-5p, hsa-miR-6771-5p,
hsa-miR-30c-1-3p, hsa-miR-1199-5p, hsa-miR-371a-5p, hsa-miR-3165, hsa-miR-6772-5p, hsa-miR-127-5p, hsa-miR-615-3p, hsa-miR-6513-5p, hsa-miR-33a-3p, hsa-miR-3120-5p, hsa-miR-3664-5p, hsa-miR-548x-3p, hsa-miR-548ai, hsa-miR-3679-3p, hsa-miR-484, hsa-miR-4267, hsa-miR-6848-3p, hsa-miR-4435, hsa-miR-3943, hsa-miR-548aj-3p, hsa-miR-4696, hsa-miR-4257, hsa-miR-93-3p, hsa-miR-520a-3p, hsa-miR-4457,
hsa-miR-6769a-3p, hsa-miR-1178-5p, hsa-miR-335-5p, hsa-miR-4268, hsa-miR-8057, hsa-miR-1253, hsa-miR-6749-5p, hsa-miR-5697, hsa-miR-124-3p, hsa-miR-577, hsa-miR-510-3p, hsa-miR-1227-3p, hsa-miR-519b-3p, hsa-miR-485-5p, hsa-miR-3122, hsa-miR-371b-5p, hsa-miR-511-3p, hsa-miR-34b-5p, hsa-miR-7851-3p, hsa-miR-6884-5p, hsa-miR-26b-5p, hsa-miR-378a-5p, hsa-miR-6894-5p, hsa-miR-450a-1-3p, hsa-miR-1225-3p,
hsa-miR-3677-5p, hsa-miR-5693, hsa-miR-16-5p, hsa-miR-6516-5p, hsa-miR-8071, hsa-miR-4311, hsa-miR-181a-2-3p, hsa-miR-7162-3p, hsa-miR-4522, hsa-miR-4722-5p, hsa-miR-122-5p, hsa-miR-708-5p, hsa-miR-6887-3p, hsa-miR-365a-5p, hsa-miR-548aq-3p, hsa-miR-6779-5p, hsa-miR-6814-5p, hsa-miR-4279, hsa-miR-29b-3p, hsa-miR-609, hsa-miR-4687-5p, hsa-miR-488-3p, hsa-miR-6736-5p, hsa-miR-6751-3p, hsa-miR-3189-3p,
hsa-miR-363-5p, hsa-miR-6499-3p, hsa-miR-570-5p, hsa-miR-665, hsa-miR-4767, hsa-miR-2861, hsa-miR-4716-5p, hsa-miR-6766-5p, hsa-miR-588, hsa-miR-4446-5p, hsa-miR-27b-3p, hsa-miR-6826-3p, hsa-miR-6758-5p, hsa-miR-874-3p, hsa-miR-6779-3p
